oxidoreductase activity, acting on CH-OH group of donors
Candida tropicalis MYA-3404, Gene Ontology annotations

Catalysis of an oxidation-reduction (redox) reaction in which a CH-OH group act as a hydrogen or electron donor and reduces a hydrogen or electron acceptor.

Identifier: GO:0016614
Parent terms: is a oxidoreductase activity
Child terms with annotated genes: malate dehydrogenase activity (4); oxidoreductase activity, acting on the CH-OH group of donors, NAD or NADP as acceptor (52); oxidoreductase activity, acting on the CH-OH group of donors, oxygen as acceptor (1); oxidoreductase activity, acting on the CH-OH group of donors, quinone or similar compound as acceptor (2)
Aspect: molecular function
Evidence codes: IEA electronic annotation

Genes annotated directly: enables, IEA (8):
- AIP2 (D-lactate dehydrogenase)
- ALO1 (D-arabinono-1,4-lactone oxidase)
- CTRG_03062 (uncharacterized protein)
- CTRG_03063 (GMC family oxidoreductase)
- CTRG_04364 (uncharacterized protein)
- DLD1 (Dld1p)
- GPD1 (glycerol-3-phosphate dehydrogenase (NAD(+)))
- GPD2 (Gpd2p)

Further genes annotated to more specific terms (52):
ERG26, HOM6, GND1, CTRG_03800, MDH1-3, CTRG_05318, ZWF1, ERG27, CTRG_05359, ARD, CTRG_02838, CTRG_03776, CTRG_02839, LYS12, IDH1, CTRG_00534, ARO1, MAE1, MDH1, SER33, FDH1, CTRG_03872, ILV5, LEU2, CTRG_01254,
CTRG_05139, SOU1, CTRG_00768, CTRG_01783, CTRG_03777, HMG1, CTRG_03565, CTRG_04333, IFM3, CTRG_05319, HPD1, MDH1-1, IDP1, CTRG_04328, KSR1, IDP2, HIS4, CTRG_01907, IDH2, CTRG_06122, CTRG_03469, CTRG_01784, ARA1, ADH5, CTRG_04278,
CTRG_03881, ADH1
